Organism: Danio rerio
Source: Alliance of Genome Resources disease annotations
Evidence codes: IEA electronic annotation

Associated genes (2):
- il21r.1 (interleukin 21 receptor, tandem duplicate 1): implicated via orthology, IEA based on IL21R (Hsa)
- il21r.2 (interleukin 21 receptor, tandem duplicate 2): implicated via orthology, IEA based on IL21R (Hsa)

Disease: immunodeficiency 56
A combined T cell and B cell immunodeficiency characterized by B- and T-cell defects including defective class-switched B cells, low IgG, defective antibody response, and defective T-cell responses to certain antigens, and variable dysfunction of NK cells that has material basis in homozygous or compound heterozygous mutation in the IL21R gene on chromosome 16p12.1.
Identifier: DOID:0111982
Synonyms: combined immunodeficiency due to IL21R deficiency; cryptosporidiosis-chronic cholangitis-liver disease syndrome; IL21R immunodeficiency; IL21R-RELATED CONDITION; IMD56; immunodeficiency type 56
Parent terms: is a autosomal recessive disease; is a combined T cell and B cell immunodeficiency
